Organism: Mus musculus
Source: MSigDB 2026.2.Mm, GO biological process

Members (21):
Btk, Ighe, Ext1, Ephb6, Fcgr4, Ccr7, Gata3, Fut7, Spn, Fcgr2b, Ighg1, Fcer1a, Ighg3, Fcgr3, Ighg2c, Ighg2b, C3, Zp3, Fcer1g, Il20rb, Fcgr1

Set: GOBP_HYPERSENSITIVITY
hypersensitivity
Exact source: GO:0002524
